Organism: Homo sapiens
Source: Enrichr library PFOCR Pathways 2023
Set type: genes read from a pathway figure of a published paper
Resource: https://pfocr.wikipathways.org/

Genes (9):
XAF1, CASP7, FADD, CASP9, CASP8, XIAP, NES, APAF1, CASP3

Gene list: PMC7792207 F4
Study: PMC7792207
